ZNF735 (zinc finger protein 735)
Homo sapiens, ChEA3 tissue library, endocrine glands

Content: genes co-expressed with the factor in samples of this tissue

Co-expressed genes (300):
WHR1B, RP11-726G23.12, STRA8, CTD-2132H18.5, TRIM60P13, KRT18P46, RP1-321E8.5, OTX2, SEPTIN10P1, NUCKS1P1, OR2R1P, CCL3L1, RP11-292B8.2, TLK2P1, SLC25A14P1, KRT16P3, ZSCAN5B, KRT18P25, AC005255.5, TPTE2P3, KRT18P16, ST13P2, AK4P6, GCKR, APOOP5,
KRT18P65, TEX14, ATF4P3, KRT18P38, RBM46, MEIOB, RP11-50D9.1, KRT18P55, THAP8, ZNF723, FABP5P11, AC092718.1, EZHIP, RP11-123C21.2, CCL3, ACY3, RPL21P119, CCDC121, FRG1GP, XAGE5, ST13P18, KLF17, MXRA5Y, CLPS, CYCSP45,
RP11-458F8.3, HMGB1P21, MTND5P13, THAP11, SPINK2, ZC2HC1B, RP11-67P15.1, OSBPL5, IRX5, ZSCAN4, RP11-1396O13.2, ATP6V0A4, RP11-346D6.4, PSMC1P11, RPL21P10, SPANXN1, RPL17P44, AC138645.2, CEP63, CTNNA2, BIK, PSMA8, CDHR2, SMARCAL1, GAPDHP32,
WASH7P, MUC21, RPL31P61, PAGR1, CLEC14A, RP11-188I24.1, LGALS14, MANEAL, NDST4, NUDT18, ABHD10, UTF1, AC073900.4, MAGEH1, FAM193A, CLDN18, SEC11B, NDE1P2, LARS2, ENO1P1, REC8, AC016712.2, KCND1, FFAR1, NECAB1,
PKD2L2, KHDC3L, ANP32BP1, DAZL, KLHL32, GPAT2, TCEAL5, CEP164, RGR, SIM2, BLOC1S1, CTH, NOP16, RP11-365F18.3, SPATA3, AC006116.27, TAF12, SLC18B1, S100PBP, RP11-77H9.1, ADGRD2, GRIN3B, COX7A2L, SPDL1, DPEP1,
RPL7AP64, YPEL1, NFATC2IP, UPF3B, ANKRD18CP, MTND4P6, DENND10P1, VN1R1, SLC19A4P, EXOC1, CEP19, RP11-543P15.1, GRB14, RPL34P1, SHLD2P1, EHMT2, ZMYND10, DNAH12, DAW1, OR6K1P, SHLD2P3, SNAP91, FCRL1, ZNF439, GRIP1,
RPS24P8, DNAJB5P1, CARD10, OR13I1P, ERVFRD-1, CACFD1, NKAIN3, MARCHF8, ITPRIPL1, RP11-350G24.2, GPR21, RP11-566K19.12, C19orf38, WHR1, PLEKHD1, FAM120C, CNTN5, RP3-403A15.1, FOXF1, FUT6, RP1-273G13.1, RP11-312J18.5, IL1RAPL1, CTD-2651B20.5, RPL12P13,
RAB24, RNF168, CPEB3, RNF113B, ZP1, CCL3L3, USP49, TMEM17, H2BC1, FDX1P1, SEMA4F, AL365202.1, OOEP, RP11-254G11.1, TEX11, RP5-1056L3.3, AC007325.1, MYO3B, B3GAT2, CDX1, UTP14A, WDR93, PLEKHS1, RP11-617J18.1, LENG9,
DDO, SV2C, DRC12, RHEBL1, IGSF5, TUBB8, CLVS1, MTND4P13, PRSS36, ATP8B3, SLC52A1, FAM222B, PLEKHA8P1, PDCD4, AC091493.1, PCDHGB6, ANKRD30BP2, P2RX3, BAG1, ZBED3, SLC25A33, STMP1, SLC7A3, DPPA3, AC026271.5,
LIN7B, SF3A1, DDX43, RP11-1016B18.1, ACADM, TEKT3, HOXC6, VSX2, HMGB1P5, VRK3, NLRP14, METTL15, ZKSCAN1, QTGAL, PPARA, RP11-151F5.2, TRIM71, PCDHGA9, LIN28A, RAD9A, GS1-393G12.13, GSTA2, BTBD8, ST8SIA1, BTBD7P1,
KCNH6, TIPE3, ANKRD19P, HDDC3, RPL23AP15, AC079834.1, HNF4A, ADAMTS7P4, RP11-333E13.4, RP11-9J18.1, SUFU, CPM, TADA2A, STK33P1, NPAP1, DDX60, CIMIP2A, DEPDC4, FOXG1, SPATA1, RP11-44M6.3, USP8, SLC35B4, SPATA4, BTN2A3P,
TBX21, USP9YP3, EID1, TPH1, LMOD3, HRG, PDLIM2, AK9, TEX9, CACNA1D, ART4, RNF7, GDPGP1, RP11-64B16.2, MRPS22, DYDC1, DUSP28, ENAM, ADAM5, DPY30, SMARCD3, MORN3, RPL13AP2, STK31, BUB3P1
